Organism: Homo sapiens
Source: miEAA, miRTarBase mature

microRNAs (16):
- hsa-miR-129-5p
- hsa-miR-149-5p
- hsa-miR-1908-3p
- hsa-miR-19b-3p
- hsa-miR-320a-3p
- hsa-miR-331-3p
- hsa-miR-431-3p
- hsa-miR-4707-5p
- hsa-miR-511-5p
- hsa-miR-6749-3p
- hsa-miR-6830-3p
- hsa-miR-6836-3p
- hsa-miR-6840-5p
- hsa-miR-6850-3p
- hsa-miR-7850-5p
- hsa-miR-92a-3p

microRNA set: PITX1
